Organism: Canis lupus familiaris
Source: miRDB v6.0
Method: targets predicted by MirTarget, scored from 50 to 100; a score above 80 is most likely real

Predicted targets, score 80 to 90 (16):
ACTR2, ADA2, ARHGDIB, CAPNS1, CEACAM20, CPEB2, EDN1, FMO5, GIT2, MSL1, NUDT7, PARD3B, PRR3, SDR39U1, SIRT1, UBE2C

Predicted targets, score 90 to 100 (3):
- DLC1 (DLC1 Rho GTPase activating protein)
- ITPRID2 (ITPR interacting domain containing 2)
- PLEKHA5 (pleckstrin homology domain containing A5)

Transcript models since retired from RefSeq, score 80 or more (35):
- XM_014107947
- XM_014110961
- XM_014115809
- XM_005635121
- XM_014116822
- XM_014112606
- XM_014113999
- XM_005636319
- XM_014112608
- XM_014112604
- XM_014111313
- XM_014110785
- XM_858808
- XM_014112600
- XM_014110788
- XM_005632035
- XM_014122344
- XM_014107944
- XM_005633268
- XM_014117435
- XM_014112602
- XM_014116823
- XM_014110787
- XM_014107946
- XM_014107948
- XM_014116331
- XM_005636316
- XM_014112603
- XM_005636318
- XM_014110962
- XM_014109163
- XM_005640411
- XM_014107945
- XM_014112605
- XM_014112601

microRNA: cfa-miR-135a-3p
